Organism: Macaca mulatta
Source: Gene Ontology annotations
Aspect: cellular component
Evidence codes: IBA biological aspect of ancestor; IEA electronic annotation

Genes annotated directly (3):
- PFKFB1: part of, IBA; IEA
- PFKFB2: part of, IEA
- PFKFB3: part of, IEA

GO term: 6-phosphofructo-2-kinase/fructose-2,6-biphosphatase complex
A homodimeric, bifunctional enzyme complex which catalyzes the synthesis and degradation of fructose 2,6-bisphosphate, and is required for both glycolysis and gluconeogenesis.
Identifier: GO:0043540
Parent terms: is a transferase complex, transferring phosphorus-containing groups; part of cytosol
